# MBTPS2 (membrane bound transcription factor peptidase, site 2) (part 1 of 3)

Organism: Homo sapiens
Source: GTRD 20.06
Method: at least one ChIP-seq meta-cluster of the factor in the promoter, -1000 to +100 bp from the transcription start site

Bound genes (6888):
ENSG00000267191, ZNF391, YPEL4, MAD2L2, LRRC37B, LITAF, DMXL1, LINC02262, CYC1, SCAMP3, ULK1, DIS3L2, MDGA2, ZMYND8, ENSG00000226853, AC120024.1, HAPSTR1, NT5DC1, ENSG00000265408, MIA2, ENSG00000273062, DTX4, ARL4D, PTPRS, SERPINH1,
CNTROB, RPS21, BCL2L11, BNIP2, CUTC, GRAMD1B, E4F1, DPH2, LRIG1, FAM168B, SPRTN, AIDA, FBXO34-AS1, NEK2-DT, PDS5A, ENSG00000248121, CLU, GPATCH8, LCLAT1, LOC124901526, NARS1, MSANTD1, PPP1R3D, CPAP, UQCRQ,
PDS5B, SHISA5, MYC, TRIP13, SNHG21, NIPSNAP1, FPGT-TNNI3K, DPH7, EIF5B, FOXM1, PCBP1, MIS18BP1, RNVU1-23, AC128687.2, EIF2S2, CCNYL1, ATXN2-AS, DEMA1, HMGB2, ENSG00000259685, MIS18A, ACSF3, KLRG1, PURA, MEPCE,
SEPTIN8, CACNB4, ARPC2, RB1CC1, NRF1, HOXC-AS1, RNU6-1276P, AC068473.5, CC2D1B, FLVCR1-DT, DNMBP-AS1, B4GALT1, FBXO28, TGFB2, TTLL5, PDLIM2, NPHP3-AS1, R3HDM2, RPL5, RCOR1, FADS1, S100PBP, ARFGAP1, PRSS27, TRIM6,
STAG3L5P, ZNF567, ENSG00000260000, FAM135A, ARPIN-AP3S2, BCKDHB, ENSG00000219891, TAOK1, ENSG00000257379, CD59, TSKU-AS1, MRPS17, ATIC, LMAN2L, PRKD3-DT, GARS1, AUP1, UHMK1, AC134349.1, ENSG00000271949, UFC1, ACTG1, PRPF40B, MED19, CCND1,
BORA, ZNF706, TIFA, ENSG00000244879, ZNF202, GPRASP1, LSM8, FNBP1, EIF5A2, AC002456.1, POLR3G, CACYBP, ENSG00000275515, MTMR3, DDX42, SLC35A5, RCCD1, NELFB, SMAD5, TMEM74, C2CD5, AKAP8, TLK2, CHMP7, LRP3,
CLIC3, PRKCZ, DENND3, ENSG00000267751, ENSG00000166104, SSNA1, SNRNP27, TRDMT1, EXOC2, MEAF6, DHRS1, APEH, MAP4, AL157400.5, STARD5, CBR1, KHDC1-AS1, COPS7B, IMPA2, AL392046.1, ENSG00000203546, ANKMY2, DAZAP1, FAM117A, DCXR,
SOCS3-DT, SS18, PEPD, IFT88, HUS1, TNRC6C-AS1, DNAJA2, HARBI1, HNRNPU, AL160006.1, CBX4, DCP2, CREBBP, DESI2, DKKL1, ARF1, AAK1, RPS6KC1, STARD7, AC080162.1, PRKAR1A, RPS14, FBXW11, ENSG00000279613, LINC01572,
HEATR5A-DT, TMEM198B, PTPN12, ZDHHC7, ATF7IP2, FRS2, YAE1-DT, MRPS30-DT, ENSG00000272192, SKIC2, PSMF1, ZNF449, CSPP1, BRSK1, PLCB2, AC008897.2, MIF, TMEM30A-DT, TAGLN2, ENGASE, MOCS3, ENSG00000262481, ERLIN2, DHDDS, GRB2,
CRIM1-DT, NADK, RNPS1, ATL3, GFI1B, USP40, YTHDF3, UBA2, PDLIM5, CREB5, XPO4, SYNRG, STX18, VPS13A, MED25, RAB23, LINC01116, PRKN, SYTL3, EPM2A, CHERP, PTPN18, AC145207.2, CXXC4-AS1, LACTB2,
ENSG00000272721, SERPINA10, IFT22, UCKL1, EXOC3, PAFAH1B1, KIF20B, ILF2, C16orf95, ENSG00000258728, ENSG00000215878, ANKHD1-EIF4EBP3, PLA2G4E-AS1, ENSG00000259515, ENSG00000226912, LAMTOR5-AS1, AC016738.1, PITPNA, ZBED8, EIF4E2, SARS2, PLIN2, ZNF579, AC004156.1, ENSG00000254791,
HOXB9, ZNF35, RPS24, ENSG00000274922, STARD10, TTLL4, AL807752.3, RPL24, SNORA13, ENSG00000255730, ENSG00000256151, SENP3, BBC3, USP9X, RNF213, DDI2, TDG, GRK6, SMAD3, RPRD2, AC104123.1, ENSG00000273269, KLHDC10, ENSG00000283269, ENSG00000272162,
ARHGEF17, AC022167.2, HERC3, FAM174C, IFT52, SMYD3, KCTD17, UQCC2, DOCK7, NDUFV2, ENSG00000260170, ENSG00000224505, PPA2, CCDC157, BIN3, NGLY1, BUB3, THAP7-AS1, MIR1302-3, HMGN3, PHF14, ENSG00000236269, PHC3, AL138767.1, SRSF7,
INF2, AP1M1, ENSG00000228801, GPAA1, HRAS, ZNF747-DT, MRPL12, ATL1, ENSG00000267778, ATG14, PRPF3, SLC39A14, ZNF572, SNORD118, EIF2B3, KDM4B, MSH3, CCDC6, FSAF1, RAB11FIP5, TSPAN9, PIGBOS1, RIC8A, ANKRD44, ZNF586,
SEMA4C, CABIN1, RBM8A, CACNB3, EVC, AGFG2, DDHD1, DDX52, EXOSC7, MARS2, CCSER2, ENSG00000225513, PET117, ARFIP2, AL162171.3, TPM4, AL138831.1, ZC3HAV1, SIK2, TYK2, POGZ, LINC01776, CEP72, ESF1, CPD,
GEN1, CEP68, ALDH18A1, INO80D, NUP188, ENSG00000267740, ZNF236, SMC6, ROCK1, NUP58, TLCD2, ENSG00000281010, CILK1, PRKCE, KAT14, TPRKB, ZNF250, RNU5E-6P, PELP1, PTP4A2, ENSG00000255236, MAN2B1, RCHY1, ACTR3B, MBD5,
EPB41L5, FANK1, OTUB1, COL6A4P1, CWC15, SAXO5, RTKN2, EIF4ENIF1, LRRC45, TAX1BP1, CHAC2, GARIN5A, QPCTL, PHLDA3, MRPS30, TSC2, DCAF12, ZBTB34, STAB1, KIAA0513, AC025283.2, TMEM94, ABCB9, XPO7, MIR4733,
NAP1L1, LEKR1, RRAGA, STAM, SCAND3, CCND3, RAD21, LINC01607, M6PR, PCBP1-AS1, TUBB4B, CAPZA1, GTPBP3, APTR, KCNAB2, AARS2, MBTPS1, ENSG00000280331, ENTPD6, RUFY1, MIR3661, WDFY1, SUPT6H, ATG13, STAM-DT,
MRGBP, ENSG00000272057, USP42, RASL10B, FAM120B, CDR2L, C12orf60, RSPH3, ZNF544, AFF4-DT, PLEC, ENSG00000261427, ANKRD27, LINC02798, MRRF, TRAF3IP2-AS1, GOLGB1, ZC3HC1, RAG1, GINS1, ENSG00000262304, ELK1, GSTP1, AC233992.3, AKT1,
MTMR2, PKD2L2, CDCA2, RAD23B, LRRC28, ENSG00000279048, SMIM7, INTS14, ZNF614, FXYD5, EIF4EBP2, RAPH1, AP5M1, MEX3B, USP13, PAK2, ENSG00000165121, CIT, PINX1, UGGT1, BPTF, TMEM120A, TXNDC9, WDR81, ERBB2,
SLC25A32, MIR22HG, SFXN1, TMEM135, TCAF1, AC009961.1, ERCC5, AKAP3, PDCL, TRIAP1, ALS2, ATP6V1E1, PPP3R1, ASNSD1, RPS19, TMEM131, UCA1, ABCC4, PJA1, NKX2-5, FDX2, SLC25A28, CBLB, ZNF3, TJAP1,
SMG6, FBXO42, SLC2A1-DT, MIAT, RTN3, MRPL44, SAMD15, SFT2D1, HDAC7, OSBPL11, ARID3B, SMARCC2, LAMB1, MDH1, NCOR1, FANCE, ATG3, FNIP1, C9orf85, UNC45A, ZNF654, ZNF670-ZNF695, ENSG00000255725, NASP, ZNF778,
MAEA, CNOT11, EEIG1, UMAD1, FAM110A, ENTR1, DDX47, B2M, JKAMP, KIAA1671, SPAG9, TEAD3, ENSG00000259522, NIT1, COQ6, PPHLN1, SAR1A, TMED1, DPY19L1, KRAS, GOSR2, FARP2, HEXA, ENSG00000251405, PRKCZ-DT,
POLDIP2, DDX39B, CLPTM1L, PMF1-BGLAP, MAP3K1, LTN1, C5orf24, G3BP2, NUDT19, ENSG00000223473, PRKD3, RABL3, XPC, MEF2A, G2E3, TECPR1, RBM22, YPEL2, TMEM243, PSPH, CFL2, GCFC2, SEC24C, HAPLN3, RETSAT,
ZNF438, TPBG, TPRA1, LAP3, CEP131, TLN2, DNAJC7, MRPL21, AL137009.1, RACGAP1, LARP1B, DEGS1, SNRPD2, AFAP1, KLHL25P1, PRRC1, ENSG00000261067, SVIP, ARID5A, UBE2F, WIPF1, NUP98, GALNT18, KCTD21-AS1, PPARGC1B,
NDUFS1, LENG8, STEAP2-AS1, NCK1-DT, CARMIL3, TET2, ENSG00000258539, RAD9A, ENSG00000233396, TAF1A, PSMD14-DT, MRPS18A, NOD1, SQLE-DT, PLAG1, SFT2D2, LINC01637, LSM2, TUT1, AC134772.1, HEY1, HPS4, LOC105274304, EDRF1, RBM28,
PNRC1, B4GALT6, ZNF81, RBM10, BKGD, TM9SF4, AMD1, KIF11, SPDYA, PARP2, LARGE1, RSL1D1, WRN, AC110285.6, ARL14EP, NPC1, AC027682.3, LINC02026, PLEKHF2, UROS, OSBPL8, VPS53, KCNC4, LOXL2, PSMC4,
LINC01569, LPCAT4, SH3GLB2, ZNF507, NT5C3A, GLYR1, HMGA1, SLC5A3, PPP1R26, WDR90, CLIP1, CLK3, CCT7, RPSAP31, MCC, INTS2, CRBN, MSL2, METAP2, KRTAP4-16, NACC2, GRPEL1, USP33, MTMR4, GCC2,
PIGK, TMEM242, PXDC1, MCMDC2, GMEB2, ENSG00000259984, ASAH1, POLR1A, BLVRA, AHI1-DT, SYTL2, PRKCA, UQCC1, PYURF, ULBP3, GGNBP2, TSGA10, RNF14, ZNF425, BHLHE41, DEAF1, TOR2A, ENSG00000228043, RAC1, RNF13,
WDR97, DLL1, DNAJA3, MFAP3, ANKRD50, ELOVL1, RNF115, AQP11, GALE, SNORA57, AL021878.2, CDC14A, RIOK1, ZNF251, TRAPPC1, MPG, RSBN1L, SPTSSA, ARHGEF37, IFNGR1, RPN2, HDAC4-AS1, SINHCAF, STK35, ENSG00000205534,
PTPMT1, CDC45, ELOF1, SLC3A2, SYDE2, GORASP1, ENSG00000279711, EI24, ENSG00000230091, NXT1, SENP1, GNPAT, UQCRBP2, DPP8, CASD1, KIF1B, PFN4, MTG2, DRC10, RTF1, ECT2, TMPOP2, C1D, ENSG00000230337, ZNF843,
ZNF75D, CEP170, ZXDC, PRIM1, AP3M2, RASSF8, GANAB, GEMIN6, RNFT1, IFRD1, HYAL2, SMYD2, KARS1, CDKN1C, MRPL17, DGLUCY, CCNG1, IRF9, TUT7, MTMR9, GLCE, FAM111A-DT, SLC25A53, GATD1-DT, PAXBP1-AS1,
CYP2R1, SMG7, TTL, PNLDC1, ASNS, ABRAXAS1, SEC13, CEP152, ZBTB20, JOSD2, TAF8, UQCRC1, CLNS1A, FAM234A, CNDP2, INAFM1, PPM1J, SNHG28, SBNO1, PHAF1, MORC3, GATC, ENSG00000270781, COPS9, LOC124905134,
ZNF30, JRK, PHIP, LOC124902105, LRRC8A, LRFN4, LIN7C, TARBP2, SLC1A3, PIERCE2, MAP3K14, ANKZF1, RNF166, AP005329.3, ENOSF1, ECHDC1, SLC30A7, EHBP1, CETN3-AS1, VPS33B, ACTN4, ENSG00000234636, NUDT17, UMPS, ATF2,
TMX2, NMD3, ENSG00000280671, RMDN1, ZNF84-DT, YAF2, RBKS, ENSG00000173366, ENSG00000272438, GDE1, SLC38A10, ADIRF, B3GNT3, POLR2C, POFUT1, KIF23, EPB41L2, COPS7A, GUSBP11, ATR, FYRD1, PAK1, LRATD1, KCND1, STIM2-AS1,
INPP4A, PEX12, LRRC58, FBXO22, POLR2F, COX19, POM121C, STX16-NPEPL1, ANKRD36, STAP2, PEX13, KAT7, NR1H3, IRAG1-AS1, APLF, KLHL29, FER, CHTF8, TSPYL2, ENSG00000258529, SRA1, TRIM58, ENPP3, ATP5F1B, OPA1,
ENO1, ENSG00000243766, NOL8, SPART, TANC1, HMCES, STK25, AP5Z1, SNX1, ZNF252P-AS1, LIPT2-AS1, COL4A2, RAB10, AC009511.1, GBA1, POLR2B, PSMA5, ENDOV, CNOT12, PLXNB2, ASPHD2, ZNF2, FSTL3, RNF185, TLCD1,
HSPA13, FCHSD2, ENSG00000281501, AIMP2, SUMO1, UTP23, LINC01558, SEMA7A, UBR4, MDM4, CASP3, MIR3613, PARP9, ENSG00000273432, MIR3928, ARPC1B, LINC00881, PSTK, STK38L, WDR74, C11orf58, ZDHHC18, MIB2, DPP7, SCLY,
PRDX5, CCDC137, SNED1, SEH1L, DDX59, ENSG00000255339, METTL15, CISD3, BICRAL, COG4, MRTFA, TIMELESS, PSMD8, CHAMP1, AC134682.1, CCNG2, ENSG00000263307, CYRIB, SEC22B, EIF2B5, KATNBL1, ZNF398, CHCHD3, DNAJC13, AC139530.3,
DAB2, RPAP1, TVP23B, GNPDA2, ENSG00000260493, CRIM1, TMED7-TICAM2, TMEM14A, ZNF587B, PPRC1, STXBP4, RC3H1-DT, AKT3, LINC02614, ZNF646, SLC25A21, PUF60, SUCLG2-DT, ZNF670, YWHAE, AC046130.2, MTMR12, ENSG00000279329, UIMC1, STAT2,
AP1G2, EIF4H, MROH8, HCP5, SOCS5, USP35, LRP4-AS1, AL158825.2, DNAJC9, NFE2L1, CCDC62, MCM4, MRPL2, CIAO1, FUBP1, ING5, FASTKD4, ASF1A, CORO7-PAM16, MAP3K2, ENSG00000274760, CYLD, ASXL2, ENSG00000229766, DZIP3,
PEX6, CCDC174, ISG20L2, ZNF48, YY1AP1, ARL1, TTC28-AS1, ENSG00000255139, ENSG00000259347, UFD1, CD40, NLE1, CDNF, DAGLB, FAM120C, GNB1L, FAM168A, NPRL3, NPIPB2, COMMD10, RBSN, LINC02980, KAT6A, VRK2, ENSG00000254929,
ENSG00000234076, NSMCE1, NF1, A3GALT2, BAZ2A, PAFAH1B3, TRAM2-AS1, CHRNB2, NAPEPLD, CUL3, TMOD3, GRHPR, TTC14, PRKAB1, SYS1, ZCRB1, CHROMR, OGDH, MMP16, FRMD5, ZNF414, AC008764.6, FBXO31, PNN, C8orf82,
NUDT1, AC005480.1, ZMAT2, RGS9BP, STYX, REEP2, DSTN, NARF, AL049780.2, LAMTOR3, PDXK, AKR1A1, ANAPC5, CCDC134, CLCN7, AL023806.1, SCAP, TULP4, AHCYL2, ESYT2, DDX28, CCT3, MMADHC, SERBP1, SRP72,
FBXW8, EEFSEC, TCF12, ZWINT, DPH3, B4GALNT4, ZNF771, TMEM41B, AAMP, ADIPOR1, PLEKHO1, ZNF599, ZNF668, IDE, ENSG00000271880, GFPT2, AC114730.1, ZNF713, ZNF547, GNB5, TRAPPC6B, CAPNS1, EOGT, SCARNA16, ZFAND2A,
FAM151B-DT, DHX36, PCCB, ODF2, TP53INP1, ZNF787, SNRNP70, METTL6, FUBP3, TSEN15, SIRAL2, ENSG00000256594, ENSG00000258704, ZSCAN5A-AS1, TATDN3, ANKRD37, BSN, LRWD1, APTX, CHMP2B, H3-3B, PTGR2, AC083880.1, SEPTIN1, ENSG00000260526,
TAF13, ZNF334, ENSG00000144455, VPS33B-DT, FASTKD3, PBX3, RANBP3, LOC124906209, ATP6V1C1, SMURF1, SHC4, ENSG00000282827, NHERF1, MRPL55, CFLAR, IFNAR1, TLCD3A, DNAJC25-GNG10, ENSG00000270177, WDR3, TRIP4, AC103724.3, TTC4, COPG1, RTCB,
ENSG00000244627, UEVLD, ERLIN1, TK1, CHCT1, ZMAT1, TOE1, DEPDC7, ENSG00000272894, NOL4L, SNAP23P1, NUDT21, SF3A1, TECPR2, MICAL3, ENSG00000257433, CLK2, FUZ, DOCK1, ZMYND12, HOMER3, MAPK1, ANXA11, ACOX3, AL158835.2,
BTNL12P, ATAD2B, NOC2LP1, SLC29A1, TK2, LRIG2-DT, SLC35H1, LOC100289230, MYL11, PLOD3, KBTBD11-OT1, LINC02328, DNAAF10, UBE2F-SCLY, ADGRL1-AS1, ENSG00000226200, ERAP1, PTPN21, DELE1, PIGQ, COX15, MISFA, FAM3A, PDCD11, TTC21A,
SLC38A12, RNF207, ENSG00000277041, FBXL12, LINC02381, GPALPP1, PANK3, AC090409.1, ATP6V1D, UBE2B, ITPRIPL2, ARMC6, AP4M1, ID4, EXT1, NUDCD3, TBC1D1, RNPEP, RNU6-92P, ENSG00000228998, ADK, FAABTP, AL139412.1, ENSG00000280717, DDX56,
PSMG2, SUB1, CROT, SUMO3, MGAT2, F8, MBNL1, CEP78, BUB1, PSMC6, SPAST, SLC66A1, DHX30, PPP1CB, AFG2A, GOLGA8B, MBD1, STYXL1, RAB2A, ENSG00000254860, CSNK1G1, PLEKHO2, LRRC14, ZFP69B, MARCHF3,
PSMD5, JAG1, ENSG00000231933, TBC1D2, CLOCK, NUP62, CKS2, KCTD15, NKTR, NUDC, MTA3, ZNF302, CTSK, MESD, PNRC1-DT, ENSG00000124224, EZR, ENSG00000283411, ALDH1A2, SUGT1P1, RNU7-3P, SLC29A3, TCERG1, RER1, VARS2,
TRMT6, MRPL33, PLAC8, RAD21L1, MIS12, CCDC24, TMEM170A, ZMPSTE24, AC084018.1, FERMT2, ENSG00000231294, IMPDH1, BAMBI, OGFOD2, SFXN5, ZNF761, DUSP11, SLC25A37, CNOT6L, NCLN, RIBC1, AP3S1, RARG, LATS1, IPO5,
NUP133, BOLA3-DT, ENSG00000181222, BOLA3, LIN37, RNU7-27P, SNAP47, REXO1, PMF1, MED21, LARP1, MBOAT2, ZNF337-AS1, NBAS, SUPT4H1, ZNF684, TMEM62, RPL21, SYNE2, LOC101929609, ENSG00000258677, NCOA6, CACUL1, LPP-AS2, MIR5695,
ENSG00000276609, GYS1, ZNF485, ZFYVE26, ENSG00000275069, FAM131A, DNA2, SOCS3, CA2, GAN, METTL22, ZNF587, ZFAND5, BLOC1S2, ALKBH4, ENSG00000279322, TPI1P2, SEMA6A, LINC02166, STRADA, PTPRK, ZNF778-DT, ZNF7, AC243585.2, WDR62,
TSC1, ENSG00000283549, LYN, S100A11, DYRK3, MGST3, ATAD3B, SEC61G-DT, LNC-LBCS, WDR25, SIPA1, OGT, CXADR, KLF3, ENSG00000234494, CHD8, IRF2BP2, CFAP298, PCBP4, DBT, GLE1, CMTR1, GTF3C6, ARMC10, CNPY2,
RBBP4, LDLRAD3, ENSG00000186301, CALCOCO1, ENSG00000258569, RNFT1-DT, SLC44A1, EPM2AIP1, GNB4, EMC2, TRPV1, MED22, C1orf216, LACTB2-AS1, AC023509.3, NCEH1, ENSG00000203761, MRPS9, NCOA7, NMT1, PSMD7-DT, ZFAND2B, PRDM2, ATL2, CSNK2A1,
ACKR2, ZFP30, BCL9, ENSG00000253549, PHF5A, NRIP3-DT, DHX15, RNF31, SVBP, NFIB, PITPNM1, ENSG00000235663, LMO7-AS1, POP7, SLC7A5P1, GNRHR2, TASOR, AL137798.1, ATP5PB, PGAP2, WRAP53, PEX11B, PTCD3, ARRDC1, QSOX1,
RTTN, CRELD1, HELQ, AMZ2P1, NDUFS7, COASY, ENSG00000244676, SPIDR, RIMS2, LYPLAL1-DT, CRPPA, IVNS1ABP, RDH13, CDCA7L, AC079610.1, CLTA, FZD1, SPATA13, ENSG00000261423, IQCK, ENSG00000235944, ENSG00000244649, ENSG00000124593, MLST8, SMIM2-AS1,
KIAA0930, SPAG16, ENTREP3, TIMP3, ZNF609, MPRIP, LRRC8B, MRPL39, KLF2, PPM1B, CASKIN2, ENSG00000174840, AC009065.6, CYP2D6, LMTK3, HPS1, ACAT2, NKAIN4, PLD5, LIMS1, INPP5E, OGFOD3, EPHB4, ENSG00000280440, EIF4A2,
RNU5E-10P, PISD, CDAN1, GCLC, MSR1, GNA12, INO80B-WBP1, LOC124901405, FAHD2A, MIEF2, SNRNP40, OSGIN1, OXNAD1, SFPQ, CMTM7, UGDH, H2AC6, AC128709.1, PLEKHB2, RBBP6, MAD1L1, RRH, FKBP9, RANBP3-DT, ERO1B,
RNF24, AC009955.3, UBXN2A, ZBTB48, RPL36A-HNRNPH2, POLDIP3, YTHDF2, PABPC1, ENSG00000267140, RPL13A, ZNF530, CHKB-CPT1B, CELF1, CDR2-DT, PPAT, RETREG2, CENPX, NAA60, CITED2, OSMR, GOT1, GOSR1, PSME4, CCDC88A, CRYBB2P1,
RPL27, TSTD2, TIA1, RPS12, ENSG00000272888, WDR89, KRT8, TRAPPC2B, PRAME, SUMF2, EBAG9, ENSG00000259577, GALNT14, ENSG00000237945, SLC25A16, MCRIP2, TXNRD1, RDUR, RAI14, MRPL47, MCM8, MTIF2, KATNB1, ZNF322, PPP1R13B,
RPS5, CPT1C, SNORA46, ENSG00000239523, SDK2, MAD2L1, RAB3D, ENSG00000260729, FOXK1, CFAP298-TCP10L, SRPK1, CFAP43, SUN2, AC004895.1, WARS1, TAF11, CTBP2, AF129408.1, NECTIN3, CMC2, DUT-AS1, CDK5R1, SLC2A3, ANTKMT, USP16,
PAK4, C16orf46, CENPL, POLD1, PSMD12, NDUFB11, SLC25A45, NPHP4, NXPE3, SNHG25, CFAP418, OLA1, LINC00857, VPS29, RNPC3-DT, ATPAF1, PRR5-ARHGAP8, KANSL2, PABIR2, ATOSB, CAMK2G, SEC11A, RBM6, C2CD2L, ENSG00000272086,
LSM12, SUPT20H, ENSG00000256966, FBXO4, FBXO45, PRPF40A, RSRP1, TMEM69, AAR2, IFNAR2, PRP4K, RAD54L, RRAS2, MRPL58, CIAPIN1, SLC25A22, PSMD4, NRBP2, SEPTIN7P13, VEGFB, LINC03100, CHIC2, PTCD1, CDK5RAP3, ENSG00000214772,
C1orf21-DT, SYCE2, 5S_rRNA, RAB27A, CACTIN, CCR10, MTOR, IBA57, COG5, AC011466.1, MIR3188, SMYD4, ENSG00000224043, EFR3A, FAM111B, ENSG00000272523, E2F5, TRAP1, SF1, BLOC1S5-TXNDC5, MSANTD2, DNASE1L1, NTM, C2orf69P1, AC073896.4,
KIAA0586, SPPL2A, TOP3B, ZBTB38, C16orf95-DT, NEMP2-DT, TWF1, LINC00940, LINC01547, ATXN1L, UBR2, EHD1, RNF103, GPR199P, ARL2BP, CRACR2A, STRAP, AC010729.2, PTTG1, TMEM141, LRRC49, PNP, SWI5, NSRP1, DNMBP,
PDE2A, APOE, TSLIG3B, TMEM205, PMEL, DHPS, XNDC1N, KLHL27, RPL6, USE1, AC092265.1, LAS1L, PSMD3, BPNT1, PRPSAP2, TPD52, ZNF440, ATP5PF, PIANP, KCNC4-DT, TRNP1, SPTBN1, TOGARAM1, GRAMD1A, ENSG00000260018,
CPLANE1, H3C4, ARMC7, RGS4, GATD1, LITATS1, EAPP, HTR7P1, YEATS2, DHX37, ENSG00000258924, LOC100422399, AVL9, ERMAP, FAM180B, GTF2A1, SLC4A1AP, ENSG00000261886, LAG3, AC008522.1, KCNG1, MAPK7, AUNIP, CBLL1, PCNX4,
ENSG00000230673, FEN1, RALGAPB, MAGOHB, UTP18, HSPBAP1, PABPN1, NUCB2, NDUFV3, LNPEP, RHBDD2, RAF1, IFI6, TMTC4, AHCTF1, RFFL, PDE4A, WRNIP1, STAG1, GMDS-DT, PRPF38B, MRPS28, KLF6, ZNF200, ENSG00000280435,
MIR4757, NEGR1, LOC105372165, UCP2, SLC60A2-DT, DYNLT2, AC073896.3, MINDY3, CASK, UVRAG, NEK10, MED15, SPEF1, AC097724.1, ZNF468, HCFC1R1, B9D1, IFT74, SMIM14-DT, AKT1S1, RPL23, MYBPC2, COL8A1, ENSG00000262660, SAAL1,
ASTE1, GLCCI1, SLC71A1, EML6, ZNF219, DAP3, HNRNPUL1, ENAH, MIR1538, ISCA1, SMG5, PYGL, USO1, PNCK, HSF2BP, SMUG1, AC100835.1, UBN1, PIP4P2, THAP5, BLOC1S6, LRRC59, C21orf58, HTRA2, C2orf69,
AC092119.3, ENSG00000260302, AC138207.4, ENSG00000267477, HK2, SMARCB1, AC020978.4, TMCC2, CNBP, ING1, AC253536.6, PPIA, MYO1C, CREM, CERK, CDK2AP2, ZDHHC11, TAFA2, EXOSC6, CFAP70, MALAT1, RRP1B, WDSUB1, ARPC3, CENPP,
DLG2, POLR3C, CHD4, GPAM, LAMA5, AFG3L2, EMC10, AC104662.2, AC010913.1, ACTB, NDUFC2-KCTD14, ENSG00000260565, IMPA1, PPP1R42, ENSG00000115239, ZFHX3-AS1, MYH9-DT, ZNF692, TBCD, GUSBP1, CARF, TBPL1, UPP2, SERINC5, ACADSB,
MATCAP2, ETV3, ZNF189, AC079305.1, HNRNPA3, ZC3H12A, ATP6V1G2, PSMB5, PFDN4, PDK1, PPM1D, COMT, THADA, NARF-AS2, SSB, SPEF2, CHMP4A, NPL, ZFR, C2orf68, BECN1, FDXACB1, AL117332.1, PPIL4, PLAA,
ENSG00000260352, BRWD1, LINC03052, HECTD1, ENSG00000231770, GATA4, ZNF511, HOXA13, ENSG00000254762, DNAJB12, KLC2, RPL7, SPTLC2, SDHC, MLLT10, EME1, BTG3, ENSG00000276991, CCDC87, GPATCH3, GPN3, VDAC1, ZNRD2, MYH9, GIT2,
SMDT1, ACAT1, ETHE1, KREMEN2, MAPK3, GXYLT1, C6orf136, FAM50A, SON, THAP7, ENSG00000272734, ACAP3, RWDD2B, ENSG00000229388, PKD1P6, MEGF8, CTHRC1, CPSF1, PCNP, CAD, OTUD4, PDE11A, PAM16, TFIP11-DT, CEP57L1,
NT5C2, UBE2C, TMEM198, USB1, ENSG00000116957, PUS10, SUFU, ENSG00000272645, MTFMT, TRPM4, FAM222B, VMA22, UBE2Q2, MZT2A, HACD1, ZBTB35, MBD4, RPF2, TMX2-CTNND1, ENSG00000226819, ENSG00000247324, CYTH3, ADORA2A, ZBTB41, ISOC2,
RPA3, FSCN1, RCN2, RPL18, ZFP69, DNAJC27-AS1, LRRC37A17P, SEC31A, TRIM41, CCDC126, NIPAL4, SLC10A3, COMMD1, ENSG00000272556, MRPL19, DCTN6, FANCA, LRRC42, WDR11, ENSG00000275294, ENSG00000258653, HM13, PANX1, EIF2AK2, ZNF594-DT,
H2BC4, AFTPH, SLC2A6, OGFOD1, CSTF2, ZNF460, ZNF211, CCT6A, AC002398.1, MEIS1, UBR5, SCRN1, CCDC154, ZNF274, C1orf50, RAB11A, DDX54, SEC24A, PIP5KL1, NCOA3, MRPL24, FAM89B, XRRA1, TMA7, ENSG00000271576,
ATF6B, TMEM222, ENSG00000231188, DNAJC30, CIAO3, AKAP2, DICER1, AKAP8L, AD000671.3, ENSG00000260742, AC098828.2, SNORA16A, MEX3C, COPB1, ENSG00000167807, GPATCH2, UBE2D4, AP3S2, RAB33B-AS1, TRAPPC13, ADD3, TRAF7, COPS5, MRPL32, RCC2-AS1,
MRPL48, TBX6, EMC9, ELMO2, AHI1, ENSG00000255872, GTF2IRD1, ST6GALNAC6, DMAC2, AC011511.3, ZDHHC4, ARL4A, PIF1, ARSJ, SMARCAD1-DT, SAMD4A, ZNF669, NUP42, ATP1B3, HDAC6, CBFB, HHAT, DENND3-AS1, AC044839.3, ENSG00000256646,
LDHB, ARPIN, BRIX1, SLIRP, TM4SF1, IL4I1, HMBS, NUDT18, POLR1C, STMN3, RN7SK, FAM120A, NSUN3, WEE1, LIG3, CSTPP1, GNG12, C8orf88, AL138895.1, ALDH6A1, ATP6V1G2-DDX39B, USP32, CADM1, CCDC9, GNPNAT1,
ANKFY1, CENPN, NEUROD2, ZNF160, CCDC91, UBE2G2, LOC102723335, CCNB1, RNF41, R3HDM4, FAM193A, CRLF3, SUPV3L1, COQ4, SP1, MOCS2, NANS, C1orf21, MMD, DIMT1, SNORD12C, MIR4531, LINC02175, NFKBIL1, RPP38,
D2HGDH, ENSG00000272969, LDAH, SUGT1P3, CCDC18, CERS2, AP001160.2, PHYHIP, MED13L, AC020922.4, ZNRF3, ENSG00000270419, HK1, UNKL-AS1, DYNC1I2, AC040914.1, TRAF6, CUEDC1, LOC100506235, ENSG00000270711, LPCAT1, LMBRD2, CKAP5, EEA1, ANXA1,
TPRKBP2, TUFT1, PIGW, CIAO2B, PNPLA8, ADAMTSL5, AMBRA1, FXN, TXNDC12, ELOA-AS1, VIRMA-DT, SNHG11, LINC03011, KHDC1, AK6, SIGMAR1, TUT4, THAP3, ENSG00000279901, CASC3, FRS3, GDPD5, ACO1, FBXL7, EXOC5,
RBM5, MYO1B, RAB5A, LGMN, MBD2, JAK3, CROCCP2, ZNF565, ATP6V1B2, TWSG1-DT, RTL10, AC011495.3, SS18L2, BCL2L13, MITD1, AL353708.3, MRPS27, WDR35-DT, JTB, KBTBD3, PPP1R3E, PHF7, SCAPER, CBX1, CIZ1,
LLPH, DNAJB14, SLC33A2, SASH1, BRCA2, KCNN4, SLC38A2, ENSG00000258017, RAPGEF2, RSU1, ZCCHC24, ARL5A, DAGLA, RPA1, ENSG00000233639, FRYL, RPL37A-DT, STRN3, MRM3, PATL2, DMPK, CPEB3, CUX1, USP39, IP6K2,
HSPA1A, RAB11FIP2, SEPTIN2, MYLIP, C1orf174, RHOQ, PPP1R11, GET4, DDX17, ERH, AC016257.1, AC084082.1, SMAD7, PARP16, OXLD1, AP3B2, PPP1R10, IMPDH2, ATP2C2, ZDHHC21, CHD1, ATXN7L2, QKI, LARS2, PRPF19,
TNFAIP8, RPL22, REPS1, KCNIP2-AS1, RAB30, PSMD13, ENSG00000281039, STON2, ATXN2L, POLD2, ZNF18, KIF2C, FAM227A, TSEN34, TRIM39, ENSG00000258256, DDIT4-AS1, RNU5A-8P, LOC124904695, EDC4, Z98752.4, RNU6-1, SREK1IP1, L3MBTL3, ZNF627,
CCDC159, SIN3B, TFAP2A, MTX2, SLC7A2, MRPL20, VKORC1, ZNF436-AS1, TBCCD1, NDUFA6-DT, ALDOC, AL034428.1, AC026691.1, ENSG00000268186, UACA, HIPK1-AS1, GART, TMEM44, ENSG00000265233, PDGFA, TAF1, LMTK2, LAT, LANCL1, KF459542.1,
NDUFB3, LINC00240, SERPINE2, UBQLN1-AS1, BARD1, SMAGP, MRPL30, NARS2, ANKRD40, SLIT2, SIAH2, TMEM14C, ENSG00000268133, DHCR7, STX16, FADS2, ENSG00000266929, GLUD1P2, ENSG00000267475, TMEM123-DT, RFK, PSPC1, C6orf62, SDHA, MICA
